# MH2 domain binding

Organism: Bos taurus
Source: Gene Ontology annotations
Aspect: molecular function
Evidence codes: IEA electronic annotation; ISS sequence or structural similarity

Binding to a MH2 (MAD homology 2) protein domain. The MH2 domain is found at the carboxy-terminus of MAD related proteins such as Smads. The MH2 domain mediates interaction with a wide variety of proteins and provides specificity and selectivity to Smad function and also is critical for mediating interactions in Smad oligomers.

Genes annotated directly (2):
- DDX5 (DEAD-box helicase 5): enables, IEA
- HMGA2 (high mobility group AT-hook 2): enables, ISS

Identifier: GO:0035500
Synonyms: MAD homology 2 domain binding
Parent terms: is a protein domain specific binding
